abnormal vagus ganglion morphology
Mus musculus (genes given as human orthologs), Harmonizome dataset MPO Gene-Phenotype Associations

any structural anomaly of the group of sensory neuron cell bodies associated with the vagus nerve (Mammalian Phenotype Ontology, MP_0001100)

Link: http://www.informatics.jax.org/searches/Phat.cgi?id=MP:0001100
Set type: phenotype
Association: gene-phenotype associations from phenotyping studies of knockout mice
Measurement: association by various assays depending on phenotype

Genes (24):
ALDH1A2 ARHGAP35 BDNF CHRD CRKL EGR2 ERBB2 ERBB3 GFRA1 HOXA1 MECOM NEUROG1 NRG1 NTF3 NTF4 NTRK2 NTRK3 PHOX2A PHOX2B PTK7 RDH10 SOX10 TBX1 TFAP2A
